# oncostatin-M-mediated signaling pathway

Organism: Homo sapiens
Source: Gene Ontology annotations
Aspect: biological process
Evidence codes: IDA direct assay; IEA electronic annotation; IMP mutant phenotype

The series of molecular signals initiated by oncostatin-M (OSM) binding to its receptor on the surface of a target cell, and ending with the regulation of a downstream cellular process, e.g. transcription. OSM can signal via at least two different receptors (a specific receptor and a LIF receptor) to activate different downstream signal transduction pathways.

Genes annotated directly (8):
- LIFR (LIF receptor subunit alpha): involved in, IDA PMID:10997905; IDA PMID:39532904; IMP PMID:8999038; IDA PMID:9188471
- OSM (oncostatin M): involved in, IDA PMID:10997905; IDA (causally upstream of positive regulation of interleukin-17 production; part of positive regulation of inflammatory response) PMID:28972028; IDA PMID:39532904; IDA PMID:8999038; 2 more
- OSMR (oncostatin M receptor): involved in, IMP PMID:8999038; IDA PMID:9188471; IEA
- IL6ST (interleukin 6 cytokine family signal transducer): involved in, IDA PMID:10997905; IDA PMID:39532904; IMP PMID:8999038; IDA PMID:9188471; 1 more
- JAK2 (Janus kinase 2): involved in, IDA PMID:9188471
- STAT3 (signal transducer and activator of transcription 3): involved in, IDA PMID:9188471
- CTF1 (cardiotrophin 1): involved in, IDA PMID:9030543
- JAK1 (Janus kinase 1): involved in, IDA PMID:9188471

Identifier: GO:0038165
Synonyms: oncostatin-M signaling pathway; OSM signaling pathway
Parent terms: is a cytokine-mediated signaling pathway
